Organism: Homo sapiens
Source: RegNetwork

Targets (9):
DPY30, KMT2A, KMT2D, MEN1, SMAD9, SMURF1, SMURF2, TGFBR1, UNC119

Regulator: ASH2L (ASH2 like, histone lysine methyltransferase complex subunit)
